Organism: Homo sapiens
Source: Enrichr library Jensen DISEASES
Set type: genes associated with a disease
Resource: http://diseases.jensenlab.org/

Genes (49):
ABCB5 ABCG2 ABRA AJAP1 AL031590 ANKRD12 APBB2 ATXN7L1 BOC CDKN3 CHST9 CTNNA3 DYM EDNRA ELF4 EPHX2 EXOC2 FZD1 IL17D ISL1 LIN7A LOC100132731 LPAR3 LYZL2 LZTS1
MAP3K7CL MMP16 MPPED2 MTMR4 MYO16 NFASC NT5DC1 PCDH9 PHTF2 PLPPR5 PROM1 RPS6KA2 RTEL1-TNFRSF6B SCN9A SGK1 SIDT1 SLC25A10 SPSB1 TGFBR2 TRIB2 WSB1 WWOX ZNF804B ZNF98

Gene set: Dental caries
